# response to fluid shear stress

Organism: Mus musculus
Source: Gene Ontology annotations
Aspect: biological process
Evidence codes: IEA electronic annotation; IMP mutant phenotype; ISO sequence orthology

Any process that results in a change in state or activity of a cell or an organism (in terms of movement, secretion, enzyme production, gene expression, etc.) as a result of a fluid shear stress stimulus. Fluid shear stress is the force acting on an object in a system where the fluid is moving across a solid surface.

Genes annotated directly (9):
- Gpr68 (G protein-coupled receptor 68): involved in, IMP PMID:29677517; IEA; ISO
- Pkd1 (polycystin 1, transient receptor potential channel interacting): acts upstream of or within, IMP (occurs in endothelial cell; occurs in aorta) PMID:18285569
- P2rx4 (purinergic receptor P2X, ligand-gated ion channel 4): involved in, ISO
- Cited2 (Cbp/p300-interacting transactivator, with Glu/Asp-rich carboxy-terminal domain, 2): involved in, IEA; ISO
- P2rx7 (purinergic receptor P2X, ligand-gated ion channel, 7): acts upstream of or within, IMP PMID:16269410
- Akt1 (Akt serine/threonine kinase 1): involved in, IEA; ISO
- Nos3 (nitric oxide synthase 3, endothelial cell): involved in, IEA
- Abcc1 (ATP-binding cassette, sub-family C member 1): acts upstream of or within, IMP (occurs in endothelial cell) PMID:16123331
- Ift88 (intraflagellar transport 88): acts upstream of or within, IMP (occurs in endothelial cell; occurs in aorta) PMID:18285569

Further genes annotated to more specific terms (24):
- Abca1 (ATP-binding cassette, sub-family A member 1)
- Ass1 (argininosuccinate synthetase 1)
- Ca2 (carbonic anhydrase 2)
- Has2 (hyaluronan synthase 2)
- Hdac3 (histone deacetylase 3)
- Hdac5 (histone deacetylase 5)
- Klf2 (Kruppel-like transcription factor 2 (lung))
- Klf4 (Kruppel-like transcription factor 4 (gut))
- Mapk7 (mitogen-activated protein kinase 7)
- Mef2c (myocyte enhancer factor 2C)
- Mmp2 (matrix metallopeptidase 2)
- Mtss1 (MTSS I-BAR domain containing 1)
- Nfe2l2 (nuclear factor, erythroid derived 2, like 2)
- Pkd2 (polycystin 2, transient receptor potential cation channel)
- Plec (plectin)
- Ptgs2 (prostaglandin-endoperoxide synthase 2)
- Ptk2b (PTK2 protein tyrosine kinase 2 beta)
- Smad6 (SMAD family member 6)
- Smad7 (SMAD family member 7)
- Socs5 (suppressor of cytokine signaling 5)
- Spp1 (secreted phosphoprotein 1)
- Src (src proto-oncogene, non-receptor tyrosine kinase)
- Tgfb1 (transforming growth factor, beta 1)
- Xbp1 (X-box binding protein 1)

Identifier: GO:0034405
Parent terms: is a response to stress
Child terms with annotated genes: response to laminar fluid shear stress (10); cellular response to fluid shear stress (20)
